# latrotoxin receptor activity

Organism: Xenopus tropicalis
Source: Gene Ontology annotations
Aspect: molecular function
Evidence codes: IBA biological aspect of ancestor

Combining with alpha-latrotoxin, a potent presynaptic neurotoxin, and transmitting the signal from one side of the membrane to the other to initiate a change in cell activity.

Genes annotated directly (1):
- adgrl1 (adhesion G protein-coupled receptor L1): enables, IBA

Identifier: GO:0016524
Parent terms: is a transmembrane signaling receptor activity
